# proteasome regulatory particle

Organism: Candida dubliniensis CD36
Source: Gene Ontology annotations
Aspect: cellular component
Evidence codes: IEA electronic annotation

A multisubunit complex, which caps one or both ends of the proteasome core complex. This complex recognizes and unfolds ubiquitinated proteins, and translocates them to the proteasome core complex.

Genes annotated directly: part of, IEA (4):
RPN1 RPT2 RPN8 CD36_23110

Further genes annotated to more specific terms (1):
RPN10

Identifier: GO:0005838
Synonyms: PA700-dependent proteasome activator
Parent terms: is a protein-containing complex; part of proteasome accessory complex
Child terms with annotated genes: proteasome regulatory particle, lid subcomplex (1)
